gluconate 5-dehydrogenase [NAD(P)+] activity
Escherichia coli K-12, Gene Ontology annotations

Catalysis of the reaction: D-gluconate + NAD(P)+ = 5-dehydro-D-gluconate + NAD(P)H + H+.

Identifier: GO:0008874
Synonyms: gluconate 5-dehydrogenase activity
Parent terms: is a oxidoreductase activity, acting on the CH-OH group of donors, NAD or NADP as acceptor
Aspect: molecular function
Evidence codes: IDA direct assay; IEA electronic annotation

Genes annotated directly (1):
- idnO (5-keto-D-gluconate 5-reductase): enables, IDA PMID:10427017; IDA PMID:9658018; IEA
